Organism: Mus musculus
Source: miEAA, GO Annotations indirect mature

microRNAs (23):
mmu-miR-335-3p mmu-miR-410-3p mmu-miR-129-5p mmu-miR-329-3p mmu-miR-539-5p mmu-miR-181a-5p mmu-miR-344g-3p mmu-miR-362-3p mmu-miR-3470a mmu-miR-879-5p mmu-miR-3062-5p mmu-miR-466i-3p mmu-miR-142a-5p mmu-miR-485-5p mmu-miR-760-3p mmu-miR-340-5p mmu-miR-466f-3p mmu-miR-369-3p mmu-miR-741-3p mmu-miR-344d-3p mmu-miR-1962 mmu-miR-344e-3p mmu-miR-374b-5p

microRNA set: mesodermal cell fate specification (GO:0007501)
